Organism: Homo sapiens
Source: Probes & Drugs

Targets (4):
- F13A1 (coagulation factor XIII A chain): covalent; biochemical pActivity 6.62
- TGM1 (transglutaminase 1): biochemical pActivity 5.6
- TGM2 (transglutaminase 2): biochemical pActivity 7.36
- TGM3 (transglutaminase 3): covalent

Compound: PD139704
